# translation release factor complex

Organism: Schizosaccharomyces pombe
Source: Gene Ontology annotations
Aspect: cellular component
Evidence codes: IBA biological aspect of ancestor; IDA direct assay; IEA electronic annotation; IMP mutant phenotype; IPI physical interaction

A heterodimeric complex involved in the release of a nascent polypeptide chain from a ribosome.

Genes annotated directly (2):
- erf1 (cytoplasmic translation release factor class I eRF1): part of, IMP PMID:15099522; IPI with sup35 PMID:15099522; IDA PMID:19417105; IPI PMID:19417105; 3 more
- sup35 (eRF3-like class 2 translation release factor sup35): part of, IPI with erf1 PMID:15099522; IDA PMID:19417105; IPI PMID:19417105; IPI with erf1 PMID:9701287; 2 more

Identifier: GO:0018444
Synonyms: eukaryotic peptide chain release factor
Parent terms: is a protein-containing complex; part of cytoplasm
